# MP_INCREASED_PROLACTIN_LEVEL

Organism: Mus musculus
Source: MSigDB 2026.2.Mm, Mammalian Phenotype Ontology

greater than expected concentration of the hormone that stimulates milk secretion

Members (9):
- Cyp19a1 (cytochrome P450, family 19, subfamily a, polypeptide 1)
- Drd2 (dopamine receptor D2)
- Gabbr1 (gamma-aminobutyric acid type B receptor subunit 1)
- Ghr (growth hormone receptor)
- Lama2 (laminin, alpha 2)
- Mark2 (MAP/microtubule affinity regulating kinase 2)
- Nos2 (nitric oxide synthase 2, inducible)
- Pgr (progesterone receptor)
- Prlr (prolactin receptor)

Exact source: MP:0005139
